Anterior plagiocephaly
Homo sapiens, Human Phenotype Ontology gene annotations

Asymmetry of the anterior part of the skull.

Identifier: HP:0011326
Synonyms: Anterior flat head syndrome; Deformational frontal plagiocephaly; Frontal plagiocephaly
Parent terms: is a Plagiocephaly

Genes with this phenotype in their diseases (6):
- ALX4 (ALX homeobox 4): frontonasal dysplasia with alopecia and genital anomaly (OMIM:613451, 2/2)
- ATP6V1B2 (ATPase H+ transporting V1 subunit B2): DOORS syndrome (ORPHA:79500, very rare)
- DHRS3 (dehydrogenase/reductase 3): craniosynostosis-scoliosis syndrome (OMIM:621499, 1/1)
- PIGO (phosphatidylinositol glycan anchor biosynthesis class O): hyperphosphatasia with impaired intellectual development syndrome 2 (OMIM:614749, 1/3)
- TBC1D24 (TBC1 domain family member 24): DOORS syndrome (ORPHA:79500, very rare)
- TCF12 (transcription factor 12): hypogonadotropic hypogonadism 26 with or without anosmia (OMIM:619718, 1/14)
